hsa-miR-4757-3p
Homo sapiens, Harmonizome dataset TargetScan Predicted Conserved microRNA Targets

Link: http://www.targetscan.org/cgi-bin/targetscan/vert_70/targetscan.cgi?mirg=hsa-miR-4757-3p
Set type: microRNA
Association: target gene-microRNA associations predicted using conserved miRNA seed sequences
Measurement: association by computational motif search

Genes (12):
ZNF503 SAR1B CNTD1 VAPA CUL2 HAO1 LENG8 MPZ FRMPD4 SOX12 RIMBP2 ARL4C
